Organism: Homo sapiens
Source: Enrichr library Virus-Host PPI P-HIPSTer 2020
Set type: human proteins that interact, or are predicted to interact, with a virus or viral protein
Resource: http://phipster.org/

Genes (39):
- BRCA1 (BRCA1 DNA repair associated)
- RBM15 (RNA binding motif protein 15)
- SNRPE (small nuclear ribonucleoprotein polypeptide E)
- ARRB2 (arrestin beta 2)
- GRB2 (growth factor receptor bound protein 2)
- SRC (SRC proto-oncogene, non-receptor tyrosine kinase)
- NPM1 (nucleophosmin 1)
- YLPM1 (YLP motif containing 1)
- STAT3 (signal transducer and activator of transcription 3)
- EZR (ezrin)
- WASF1 (WASP family member 1)
- DAAM1 (dishevelled associated activator of morphogenesis 1)
- HSPA5 (heat shock protein family A (Hsp70) member 5)
- EVL (Enah/Vasp-like)
- TP53 (tumor protein p53)
- TRIM28 (tripartite motif containing 28)
- SUMO2 (small ubiquitin like modifier 2)
- VCAM1 (vascular cell adhesion molecule 1)
- ELAVL1 (ELAV like RNA binding protein 1)
- FN1 (fibronectin 1)
- SRPK2 (SRSF protein kinase 2)
- APP (amyloid beta precursor protein)
- STAT1 (signal transducer and activator of transcription 1)
- PFAS (phosphoribosylformylglycinamidine synthase)
- CTNNB1 (catenin beta 1)
- FASLG (Fas ligand)
- CD8A (CD8 subunit alpha)
- BAG3 (BAG cochaperone 3)
- ENAH (ENAH actin regulator)
- VARS1 (valyl-tRNA synthetase 1)
- MEX3C (mex-3 RNA binding family member C)
- PDE4D (phosphodiesterase 4D)
- FMNL1 (formin like 1)
- MSN (moesin)
- EP300 (EP300 lysine acetyltransferase)
- DIAPH1 (diaphanous related formin 1)
- SNRPD1 (small nuclear ribonucleoprotein D1 polypeptide)
- ARHGEF11 (Rho guanine nucleotide exchange factor 11)
- PRSS1 (serine protease 1)

Gene set: Norovirus Hu/GII.4/NIHIC17.5/2012/USA protein p48 (gene: POL)
